Organism: Danio rerio
Source: Alliance of Genome Resources disease annotations
Evidence codes: IEA electronic annotation

Associated genes (1):
- cyp24a1 (cytochrome P450 family 24 subfamily A member 1): implicated via orthology, IEA based on CYP24A1 (Hsa)

Disease: infantile hypercalcemia 1
A hypercalcemia that has material basis in homozygous or compound heterozygous mutation in the CYP24A1 gene on chromosome 20q13.
Identifier: DOID:0061136
Synonyms: HCINF1; Idiopathic Hypercalcemia of Infancy
Parent terms: is a autosomal recessive disease; is a inherited metabolic disorder; is a Infantile Hypercalcemia
